Organism: Rattus norvegicus
Source: DrugCentral

Targets (14):
- Adra2c (adrenoceptor alpha 2C): pKi 5; gpcr
- Adrb3 (adrenoceptor beta 3): pKi 7; gpcr
- Drd4 (dopamine receptor D4): pKi 5.3; gpcr
- Drd2 (dopamine receptor D2): pKi 5.3; gpcr
- Drd5 (dopamine receptor D5): pKi 5.3; gpcr
- Adra1d (adrenoceptor alpha 1D): pKi 5; gpcr
- Drd3 (dopamine receptor D3): pKi 5.3; gpcr
- Drd1 (dopamine receptor D1): pKi 5.3; gpcr
- Adrb2 (adrenoceptor beta 2): pKi 7; gpcr
- Adra1a (adrenoceptor alpha 1A): pKi 5; gpcr
- Adra2b (adrenoceptor alpha 2B): pKi 5; gpcr
- Adra2a (adrenoceptor alpha 2A): pKi 5; gpcr
- Adrb1 (adrenoceptor beta 1): pKi 7; gpcr
- Adra1b (adrenoceptor alpha 1B): pKi 5; gpcr

Compound: tretoquinol
